Organism: Homo sapiens
Source: Alliance of Genome Resources disease annotations
Evidence codes: IAGP association of genotype and phenotype

Associated genes (1):
- KIF21A (kinesin family member 21A): implicated, IAGP PMID:14595441; IAGP

Disease: congenital fibrosis of the extraocular muscles 1
A congenital fibrosis of the extraocular muscles that is characterized by bilateral blepharoptosis and ophthalmoplegia with the eyes fixed in an infraducted position about 20 to 30 degrees below the horizontal midline and that has material basis in heterozygous mutation in the KIF21A gene on chromosome 12q12.
Identifier: DOID:0081015
Synonyms: CFEOM1; congenital fibrosis of extraocular muscles 1; CONGENITAL FIBROSIS OF EXTRAOCULAR MUSCLES TYPE 1; FEOM1; KIF21A-RELATED CONDITION; KIF21A-RELATED DISORDERS
Parent terms: is a autosomal dominant disease; is a congenital fibrosis of the extraocular muscles; is a Hereditary Eye Diseases
